Organism: Arabidopsis thaliana
Source: Gene Ontology annotations
Aspect: biological process
Evidence codes: IGI genetic interaction

Genes annotated directly (2):
- LCD1 (reticulata-like protein, putative (DUF3411)): involved in, IGI with SGD:S000005656 PMID:40847130
- RER1 (reticulata-related 1): involved in, IGI with SGD:S000005656 PMID:40847130

Further genes annotated to more specific terms (3):
MBAC1, BOU, BAC2

GO term: ornithine transport
The directed movement of ornithine, 2,5-diaminopentanoic acid, into, out of or within a cell, or between cells, by means of some agent such as a transporter or pore.
Identifier: GO:0015822
Parent terms: is a amino acid transport; is a carboxylic acid transport; is a nitrogen compound transport
Child terms with annotated genes: L-ornithine transmembrane transport (5)
